Clostridium botulinum A3 str. Loch Maree: curated Gene Ontology annotations
Source: UniProt-GOA
Evidence codes: ISS sequence or structural similarity

glycerol kinase activity (molecular function, GO:0004370)
- glpK (Glycerol kinase): enables, ISS

glycerol metabolic process (biological process, GO:0006071)
- glpK: involved in, ISS
